# Floppy Infant Syndrome

Organism: Homo sapiens
Source: Harmonizome dataset DisGeNET Gene-Disease Associations
Set type: disease
Association: gene-disease associations curated from genetic association studies
Measurement: genetic association by data aggregation from genome-wide association and other genetic association studies

Genes (30):
- ACTA1 (actin alpha 1, skeletal muscle)
- ATN1 (atrophin 1)
- CACNA1A (calcium voltage-gated channel subunit alpha1 A)
- CHRNA7 (cholinergic receptor nicotinic alpha 7 subunit)
- CLCN4 (Cl-/H+ antiporter 4)
- CNTNAP1 (contactin associated protein 1)
- CYCS (cytochrome c, somatic)
- FAN1 (FANCD2 and FANCI associated nuclease 1)
- GBE1 (1,4-alpha-glucan branching enzyme 1)
- HLCS (holocarboxylase synthetase)
- HSD17B4 (hydroxysteroid 17-beta dehydrogenase 4)
- KCNK9 (potassium two pore domain channel subfamily K member 9)
- LAMA2 (laminin subunit alpha 2)
- MAGEL2 (MAGE family member L2)
- MECP2 (methyl-CpG binding protein 2)
- MTM1 (myotubularin 1)
- MTMR10 (myotubularin related protein 10)
- NALCN (sodium leak channel, non-selective)
- PREPL (prolyl endopeptidase like)
- PYY (peptide YY)
- RPS19 (ribosomal protein S19)
- RYR1 (ryanodine receptor 1)
- SCO2 (synthesis of cytochrome C oxidase 2)
- SLC16A2 (solute carrier family 16 member 2)
- SLC3A1 (solute carrier family 3 member 1)
- SPTBN4 (spectrin beta, non-erythrocytic 4)
- STAC3 (SH3 and cysteine rich domain 3)
- TBCK (TBC1 domain containing kinase)
- TRPM1 (transient receptor potential cation channel subfamily M member 1)
- UNC80 (unc-80 subunit of NALCN channel complex)

Link: https://www.disgenet.org/browser/0/1/0/C0270971
